All Up Regulated Genes In Patients With Immunopathological Pocess VS Samples Without Immunopathological Pocess Including Healthy Controls
Homo sapiens, Enrichr library Enrichr Users Contributed Lists 2020

Set type: gene lists contributed by users
Resource: https://maayanlab.cloud/Enrichr

Genes (243):
HSP90AA4P SMAP2 IFI44L IFNG MALAT1 DUSP8 DDX5 CCDC12 EPS15 IRF1 SLC38A1 SPATS2L CYCS MX2 IFI27L2 OPTN IFITM2 EZR CENPC ZBP1 ITGB2 ZNF292 SRRM2 PATL2 ANKRD12
ISG15 AFF4 NKG7 CORO7 CEBPZ JUN SNHG9 SNX9 FLNA EML4 MX1 RGS1 SRSF11 CD99 SRSF10 RAB5IF CALR ANKRD11 KIF20B CCDC6 ITGAL USP16 TNFAIP3 BRD7 KMT2E
KDM2A RBM39 XIST ZEB1 SUB1 LY6E PMAIP1 RELB IFRD1 SYNE2 ISG20 ID2 CLK1 LYAR BTG3 STK17B DYNC1H1 ZC3H15 HERPUD1 MAPKAPK2 MYH9 TRA2A KRR1 DDX6 GZMH
FKBP11 CASP8 ADAR RSRC2 CDS2 WDR43 RNF19A ARID4B JMY MED10 OGA SMG1 DNAJB6 IFITM1 GZMM AKAP13 REL ZNF644 FAM133B TSC22D3 PER1 ASXL1 TCF25 PTMS APOL6
IFI27 ADGRE2 EPSTI1 CIRSR HELZ2 RNF125 HSP90AB3P RUNX3 DUSP4 HELZ HAUS3 SYNE1 YPEL5 RBM38 GZMK PSME1 TSPYL2 EIF2AK2 CD8A PRDM2 ATG2A HSP90AA1 RBBP6 ZC3HAV1 SP100
GZMB SYTL3 RCSD1 YTHDC1 HBA1 CDK11B DNAJA1 IFIT2 CD3G GTPBP4 IFIT3 IFI27L1 SRSF7 FAM133A HNRNPH3 DUSP2 TUBA4A CHD1 GSPT1 PSME2 RORA ARAP2 HBB SFPQ RB1CC1
IFITM3 PARP8 TIPARP PDE4D SBDS ABCG1 LAG3 KLF6 JUND SREK1 CRYBG1 TAPBP SPOCK2 OASL CASZ1 TRAF4 XAF1 CNOT1 DNAJC2 UTRN MDM4 HIPK1 IRF9 CDV3 DBF4
MIAT PELI1 RHOH HBA2 BICDL1 CD83 BRD1 PDE4B HMGB1 HNRNPH1 WHAMM MCOLN2 MEX3C RICTOR KPNA2 RBM25 LAP3 CEMIP2 PDZD8 BCLAF1 PIM3 PRP4K DDX21 RANBP2 EPC1
FUS ZFP36L2 CDC42SE2 IFI44 ELF1 CDK11A EZH2 RNF213 NPDC1 SRSF5 DDX24 CD8B2 BRAF YBX3 PRRC2C SNRNP200 HSP90AB1 GZMA MT2A SRRM1 UBC SMCHD1 CCNL1 NLRC5 GBP5
NOP58 CD8B ADGRE5 CCNH TCOF1 HBD RNMT SON STAT1 DCP1A NKTR TRA2B PARP14 GNG2 CCL5 USP36 TMEM87A MT1X
